Organism: Rattus norvegicus
Source: Rat Genome Database disease ontology annotations
Evidence codes: ISO sequence orthology

Genes annotated directly (5):
- Psen1 (presenilin 1): ISO from CTD PMID:33096116
- Bche (butyrylcholinesterase): ISO PMID:22157615
- App: ISO from CTD PMID:19818510
- Bdnf (brain-derived neurotrophic factor): ISO PMID:15014117
- Maob (monoamine oxidase B): ISO from CTD PMID:7816197

Disease: Amyloid Plaques
Accumulations of extracellularly deposited AMYLOID FIBRILS within tissues.
Identifier: DOID:9005832
Synonyms: Amyloid Deposit; amyloid deposits; amyloid plaque; Neuritic Plaque; Neuritic Plaques; Senile Plaque
Parent terms: is a Anatomical Pathological Conditions
